Transcription factor: ZNF296 (zinc finger protein 296)
Species: Homo sapiens
Database: ChEA3 tissue library, colon
Content: genes co-expressed with the factor in samples of this tissue

Co-expressed genes (300):
YDJC, DDX41, TSSC4, DUS3L, ZNHIT2, LRRC14, WDR18, RNF126, JMJD8, GPS1, MLST8, H2AX, ZNF574, SF3A2, NUBP2, MRPL4, SSNA1, TBL3, RRS1, DCAF15, MEN1, MZT2A, MYC, OXLD1, CTU2,
MRPL38, BYSL, RPUSD1, TMEM203, RBP7, AMIGO3, MSTO1, ZNF865, AC037482.2, HPS6, ABHD16B, ZNF579, ANAPC2, MZT2B, DOHH, CACTIN, NPW, RAVER1, TRIB1, GADD45GIP1, ZNF428, KRT10, MAGEA2B, PPAN, PUSL1,
TRMT1, TMEM160, CCDC85B, KRTAP2-3, P2RY11, TNFRSF18, CCDC12, SIVA1, POLR2E, DDX39A, MXD3, ZNF668, PROSER2, PHF5A, COX6B1P5, STX10, TMEM161A, FBRSL1, NOC4L, MIIP, TELO2, DPH7, NDOR1, KTI12, NDUFAF8,
DNAJC30, KLHL17, AURKAIP1, AC091180.1, MED26, WDR46, NME3, XAB2, FBXL6, RNF208, PUF60, AC087350.1, IMP4, CDT1, CLPP, PGP, CST6, EXOSC4, GPAT2, PTGES2, UQCC4, DCXR, RP11-253M7.3, ZNF408, ACD,
MRPS2, MED25, BANF1, LRFN1, ARMC7, NOSIP, TK1, WRAP53, CHTF18, CNPY3, TMEM201, NFKBIB, PANK4, RP4-756H11.4, ADM5, IRF2BP1, RPP21, CHERP, TWNK, YIF1B, PELP1, SAPCD2P3, NT5C, KIF22, GABRD,
POLRMT, PAXX, CPLX1, CCDC137, AC018867.1, ALYREF, ABHD17AP3, INTS11, E4F1, MRPS34, DOK1, ANTKMT, TIMM29, UBL7, SNAPC4, SDHAF1, APRT, TBCAP3, FIZ1, ABHD17A, ATP5F1D, ZNF646, INPP5E, C1orf35, PRR7,
RNASEH2C, HSPBP1, PCNX3, MRPL41, VARS1, CTA-276O3.4, BBLN, NCLN, CYBA, SMPD4, AARSD1, DYNC2I2, RRP9, FAAP100, PES1, FBXL15, KLHDC4, NDUFS8, POP5, GLI4, TAF1C, GAL, ZNF787, NDUFA11, MARS2,
DGCR6L, RP11-602M11.4, CILP2, PPP4C, FKBPL, SLC25A39, PPP1R35, TWF2, ZNF580, FOSL1, IFRD2, RP11-224O19.4, MIB2, SHKBP1, SELENOH, DUSP7, MRPL23, KRTAP2-5P, ASB6, SSBP4, RANGRF, RPIA, NIFKP9, SCAF1, DDX28,
RPS19BP1, MVB12A, ADISSP, DXO, MCAT, SLC25A22, HDAC10, MSTO2P, OVGP1, RP11-1H8.1, DPP7, SHISA8, TSEN34, SLC19A1, PIH1D1, RAC3, MRPS7, ESS2, SYMPK, FHOD1, GCAT, SGTA, NPRL2, UNC93B1, MMP23B,
NXT1, GRWD1, IER5L, SF3B5, TBCB, TEDC1, HSF1, MAGEA2, PHLDA2, CXXC1, PEMT, IRX4, AC112497.1, UTP3, NUDT1, AC093838.4, ELP5, CTU1, RP11-475I24.7, AP2S1, SNRPA, LSM4, RPLP1, STMN3, R3HCC1,
HDHD5, HGS, NR1D1, PDF, NAT9, MED16, LIG1, C1orf122, RP11-627K11.3, TMUB1, BCL2L12, CFAP73, GPANK1, DEF8, NOL6, NHP2, DRAP1, TRMU, SLC39A3, RPS6KA4, EMC9, THOC6, YJU2, CH17-38B12.4, MIPEPP1,
CD320, KPTN, PKMYT1, ATP13A1, EIF5A, AC012314.1, AC012314.2, AC012314.3, AC012314.4, AC012314.5, AC012314.6, MRPS12, POLR2F, SRSF2, TRPM2, CTDP1, SPOUT1, RNH1, BOP1, CCDC86, DHPS, SCAND1, SLC2A4RG, UNC119, RTN4RL2
